GO term: nucleus (part 8 of 9)
Species: Arabidopsis thaliana
Database: Gene Ontology annotations
Description: A membrane-bounded organelle of eukaryotic cells in which chromosomes are housed and replicated. In most cells, the nucleus contains all of the cell's chromosomes except the organellar chromosomes, and is the site of RNA synthesis and processing. In some species, or in specialized cell types, RNA metabolism or DNA replication may be absent.
Identifier: GO:0005634
Synonyms: cell nucleus
Parent terms: is a intracellular membrane-bounded organelle
Child terms with annotated genes: nuclear envelope (172); nuclear microtubule (12); nuclear lumen (1101); germ cell nucleus (6); megasporocyte nucleus (9); primary endosperm nucleus (1); generative cell nucleus (3); microsporocyte nucleus (1); nuclear protein-containing complex (917)
Aspect: cellular component
Evidence codes: EXP inferred from experiment; HDA high-throughput direct assay; IBA biological aspect of ancestor; IC inferred by curator; IDA direct assay; IEA electronic annotation; IMP mutant phenotype; IPI physical interaction; ISM sequence model; ISS sequence or structural similarity; NAS non-traceable author statement; TAS traceable author statement

Genes annotated directly: located in, ISM, continued:
AT3G23245, AT3G23255, AT3G23310, AT3G23320, AT3G23325, AT3G23370, AT3G23540, AT3G23570, AT3G23620, AT3G23650, AT3G23740, AT3G23900, AT3G23910, AT3G24080, AT3G24110, AT3G24150, AT3G24210, AT3G24255, AT3G24260, AT3G24605, AT3G24610, AT3G24710, AT3G24715, AT3G24740, AT3G24750,
AT3G24760, AT3G24780, AT3G24790, AT3G24820, AT3G25030, AT3G25240, AT3G25270, AT3G25400, AT3G25545, AT3G25590, AT3G25600, AT3G25640, AT3G25750, AT3G25850, AT3G25855, AT3G25870, AT3G25880, AT3G25940, AT3G26010, AT3G26050, AT3G26350, AT3G26440, AT3G26450, AT3G26460, AT3G26480,
AT3G26490, AT3G26510, AT3G26550, AT3G26850, AT3G26910, AT3G26934, AT3G27025, AT3G27040, AT3G27210, AT3G27290, AT3G27320, AT3G27350, AT3G27355, AT3G27420, AT3G27473, AT3G27480, AT3G27500, AT3G27510, AT3G27520, AT3G27600, AT3G27630, AT3G27640, AT3G27880, AT3G27906, AT3G27930,
AT3G28020, AT3G28155, AT3G28220, AT3G28330, AT3G28530, AT3G28620, AT3G28635, AT3G28650, AT3G28670, AT3G28720, AT3G28830, AT3G28850, AT3G28870, AT3G28875, AT3G28925, AT3G28940, AT3G28958, AT3G29010, AT3G29130, AT3G29170, AT3G29270, AT3G29280, AT3G29310, AT3G29330, AT3G29375,
AT3G29450, AT3G29580, AT3G29631, AT3G29636, AT3G29637, AT3G29638, AT3G29645, AT3G29760, AT3G29763, AT3G29765, AT3G29785, AT3G29790, AT3G29794, AT3G29830, AT3G30165, AT3G30200, AT3G30220, AT3G30230, AT3G30235, AT3G30280, AT3G30305, AT3G30370, AT3G30460, AT3G30520, AT3G30820,
AT3G30845, AT3G31402, AT3G31560, AT3G31910, AT3G31950, AT3G32050, AT3G32160, AT3G32180, AT3G32190, AT3G32200, AT3G32400, AT3G32410, AT3G32904, AT3G32940, AT3G32960, AT3G33393, AT3G33528, AT3G33530, AT3G36659, AT3G42050, AT3G42060, AT3G42160, AT3G42180, AT3G42310, AT3G42800,
AT3G42860, AT3G42940, AT3G43120, AT3G43150, AT3G43220, AT3G43290, AT3G43432, AT3G43470, AT3G43490, AT3G43583, AT3G43590, AT3G43610, AT3G43750, AT3G43880, AT3G43890, AT3G43910, AT3G43930, AT3G43950, AT3G43970, AT3G43990, AT3G44090, AT3G44230, AT3G44261, AT3G44580, AT3G44610,
AT3G44700, AT3G44710, AT3G44713, AT3G44785, AT3G44820, AT3G44850, AT3G44940, AT3G45070, AT3G45090, AT3G45110, AT3G45190, AT3G45490, AT3G45525, AT3G45530, AT3G45540, AT3G45555, AT3G45560, AT3G45570, AT3G45620, AT3G45670, AT3G45810, AT3G45820, AT3G45851, AT3G45900, AT3G45920,
AT3G46110, AT3G46160, AT3G46190, AT3G46355, AT3G46360, AT3G46470, AT3G46540, AT3G46750, AT3G46810, AT3G46880, AT3G46910, AT3G46920, AT3G46930, AT3G46960, AT3G46990, AT3G47020, AT3G47040, AT3G47080, AT3G47120, AT3G47150, AT3G47160, AT3G47180, AT3G47210, AT3G47250, AT3G47490,
AT3G47675, AT3G47850, AT3G47910, AT3G48020, AT3G48030, AT3G48070, AT3G48187, AT3G48210, AT3G48240, AT3G48410, AT3G48450, AT3G48490, AT3G48760, AT3G48860, AT3G48980, AT3G49030, AT3G49060, AT3G49130, AT3G49150, AT3G49190, AT3G49200, AT3G49210, AT3G49400, AT3G49490, AT3G49520,
AT3G49540, AT3G49640, AT3G49650, AT3G49770, AT3G49800, AT3G49810, AT3G49880, AT3G49890, AT3G49900, AT3G50010, AT3G50030, AT3G50040, AT3G50180, AT3G50190, AT3G50200, AT3G50320, AT3G50340, AT3G50350, AT3G50390, AT3G50540, AT3G50550, AT3G50570, AT3G50640, AT3G50710, AT3G50780,
AT3G50808, AT3G50840, AT3G50845, AT3G50850, AT3G50910, AT3G51000, AT3G51070, AT3G51100, AT3G51120, AT3G51180, AT3G51220, AT3G51230, AT3G51250, AT3G51500, AT3G51530, AT3G51540, AT3G51620, AT3G51642, AT3G51750, AT3G51760, AT3G51930, AT3G51940, AT3G52030, AT3G52050, AT3G52110,
AT3G52220, AT3G52230, AT3G52240, AT3G52260, AT3G52350, AT3G52390, AT3G52460, AT3G52530, AT3G52550, AT3G52610, AT3G52620, AT3G52710, AT3G52800, AT3G52920, AT3G52980, AT3G53250, AT3G53270, AT3G53342, AT3G53380, AT3G53390, AT3G53440, AT3G53560, AT3G53630, AT3G53670, AT3G54000,
AT3G54060, AT3G54100, AT3G54160, AT3G54200, AT3G54250, AT3G54270, AT3G54390, AT3G54520, AT3G54530, AT3G54550, AT3G54630, AT3G54680, AT3G54740, AT3G54760, AT3G54830, AT3G54880, AT3G54910, AT3G54930, AT3G54970, AT3G55020, AT3G55420, AT3G55540, AT3G55570, AT3G55646, AT3G55700,
AT3G55890, AT3G55960, AT3G56180, AT3G56230, AT3G56260, AT3G56270, AT3G56320, AT3G56410, AT3G56470, AT3G56480, AT3G56510, AT3G56580, AT3G56590, AT3G56720, AT3G56730, AT3G56780, AT3G56790, AT3G56820, AT3G56870, AT3G56891, AT3G56900, AT3G56930, AT3G57000, AT3G57340, AT3G57350,
AT3G57360, AT3G57400, AT3G57420, AT3G57500, AT3G57540, AT3G57580, AT3G57587, AT3G57590, AT3G57710, AT3G57740, AT3G57760, AT3G57780, AT3G57890, AT3G57910, AT3G57930, AT3G57940, AT3G58030, AT3G58050, AT3G58060, AT3G58090, AT3G58110, AT3G58200, AT3G58220, AT3G58230, AT3G58240,
AT3G58250, AT3G58260, AT3G58270, AT3G58280, AT3G58290, AT3G58300, AT3G58320, AT3G58330, AT3G58370, AT3G58380, AT3G58415, AT3G58440, AT3G58450, AT3G58660, AT3G58720, AT3G58760, AT3G58770, AT3G58800, AT3G58940, AT3G59120, AT3G59130, AT3G59150, AT3G59160, AT3G59245, AT3G59270,
AT3G59290, AT3G59300, AT3G59350, AT3G59430, AT3G59470, AT3G59590, AT3G59670, AT3G59800, AT3G59910, AT3G60080, AT3G60110, AT3G60150, AT3G60200, AT3G60380, AT3G60450, AT3G60470, AT3G60700, AT3G60850, AT3G60920, AT3G60966, AT3G60990, AT3G61035, AT3G61090, AT3G61100, AT3G61111,
AT3G61180, AT3G61200, AT3G61340, AT3G61370, AT3G61390, AT3G61410, AT3G61610, AT3G61660, AT3G61670, AT3G61690, AT3G61700, AT3G61720, AT3G61723, AT3G61790, AT3G61800, AT3G61840, AT3G61900, AT3G61920, AT3G61960, AT3G62050, AT3G62200, AT3G62240, AT3G62310, AT3G62330, AT3G62510,
AT3G62550, AT3G62570, AT3G62620, AT3G62630, AT3G62790, AT3G62850, AT3G62990, AT3G63020, AT3G63320, AT3G63340, AT3G63390, AT3G63450, AT3G63540, AT4G00070, AT4G00155, AT4G00315, AT4G00520, AT4G00525, AT4G00580, AT4G00755, AT4G00890, AT4G00905, AT4G00953, AT4G00980, AT4G01020,
AT4G01023, AT4G01090, AT4G01170, AT4G01230, AT4G01240, AT4G01290, AT4G01330, AT4G01335, AT4G01350, AT4G01600, AT4G01640, AT4G01650, AT4G01670, AT4G01740, AT4G01760, AT4G01780, AT4G01790, AT4G01870, AT4G01880, AT4G01883, AT4G01910, AT4G01925, AT4G01930, AT4G01960, AT4G01995,
AT4G02000, AT4G02090, AT4G02160, AT4G02180, AT4G02210, AT4G02220, AT4G02400, AT4G02485, AT4G02540, AT4G02550, AT4G02620, AT4G02650, AT4G02660, AT4G02715, AT4G02735, AT4G02760, AT4G02800, AT4G02830, AT4G02840, AT4G02860, AT4G03000, AT4G03020, AT4G03040, AT4G03156, AT4G03175,
AT4G03200, AT4G03220, AT4G03230, AT4G03260, AT4G03370, AT4G03380, AT4G03420, AT4G03565, AT4G03580, AT4G03610, AT4G03625, AT4G03645, AT4G03820, AT4G03965, AT4G04190, AT4G04265, AT4G04423, AT4G04614, AT4G04630, AT4G04730, AT4G04940, AT4G04972, AT4G04980, AT4G05070, AT4G05090,
AT4G05150, AT4G05230, AT4G05240, AT4G05250, AT4G05260, AT4G05270, AT4G05310, AT4G05340, AT4G05350, AT4G05470, AT4G05490, AT4G05497, AT4G05523, AT4G05540, AT4G05555, AT4G05612, AT4G06479, AT4G06536, AT4G06583, AT4G06688, AT4G07325, AT4G07350, AT4G07380, AT4G07526, AT4G07666,
AT4G07670, AT4G07675, AT4G07835, AT4G07990, AT4G08097, AT4G08190, AT4G08270, AT4G08280, AT4G08330, AT4G08360, AT4G08395, AT4G08460, AT4G08510, AT4G08540, AT4G08545, AT4G08550, AT4G08630, AT4G08867, AT4G09040, AT4G09150, AT4G09160, AT4G09170, AT4G09200, AT4G09250, AT4G09310,
AT4G09530, AT4G09560, AT4G09589, AT4G09630, AT4G09660, AT4G09775, AT4G09830, AT4G09890, AT4G09920, AT4G09950, AT4G09970, AT4G10050, AT4G10110, AT4G10160, AT4G10190, AT4G10200, AT4G10230, AT4G10265, AT4G10270, AT4G10300, AT4G10370, AT4G10400, AT4G10480, AT4G10620, AT4G10630,
AT4G10660, AT4G10700, AT4G10800, AT4G10810, AT4G10820, AT4G10870, AT4G10910, AT4G10925, AT4G10930, AT4G10955, AT4G11020, AT4G11270, AT4G11380, AT4G11450, AT4G11570, AT4G11580, AT4G11670, AT4G11680, AT4G11790, AT4G11900, AT4G11970, AT4G12070, AT4G12100, AT4G12210, AT4G12280,
AT4G12340, AT4G12540, AT4G12555, AT4G12670, AT4G12690, AT4G12770, AT4G12780, AT4G12810, AT4G12850, AT4G13030, AT4G13060, AT4G13100, AT4G13130, AT4G13270, AT4G13320, AT4G13370, AT4G13400, AT4G13630, AT4G13690, AT4G13730, AT4G13860, AT4G13970, AT4G14020, AT4G14060, AT4G14165,
AT4G14200, AT4G14260, AT4G14280, AT4G14290, AT4G14310, AT4G14342, AT4G14380, AT4G14480, AT4G14490, AT4G14500, AT4G14530, AT4G14620, AT4G14650, AT4G14740, AT4G14900, AT4G15030, AT4G15060, AT4G15070, AT4G15075, AT4G15120, AT4G15140, AT4G15390, AT4G15420, AT4G15562, AT4G15650,
AT4G15710, AT4G15715, AT4G15730, AT4G15790, AT4G15820, AT4G15885, AT4G15955, AT4G16015, AT4G16024, AT4G16040, AT4G16045, AT4G16050, AT4G16100, AT4G16140, AT4G16141, AT4G16146, AT4G16380, AT4G16535, AT4G16630, AT4G16650, AT4G16670, AT4G16680, AT4G16745, AT4G16790, AT4G16807,
AT4G16957, AT4G16970, AT4G17000, AT4G17150, AT4G17350, AT4G17430, AT4G17440, AT4G17565, AT4G17585, AT4G17590, AT4G17680, AT4G17700, AT4G17720, AT4G17850, AT4G17900, AT4G17990, AT4G18030, AT4G18070, AT4G18080, AT4G18090, AT4G18110, AT4G18150, AT4G18372, AT4G18395, AT4G18400,
AT4G18465, AT4G18490, AT4G18500, AT4G18501, AT4G18540, AT4G18593, AT4G18630, AT4G18650, AT4G18680, AT4G18690, AT4G18692, AT4G18820, AT4G18920, AT4G19050, AT4G19060, AT4G19160, AT4G19180, AT4G19260, AT4G19275, AT4G19340, AT4G19400, AT4G19480, AT4G19550, AT4G19620, AT4G19630,
AT4G19650, AT4G19670, AT4G19800, AT4G19865, AT4G19870, AT4G20000, AT4G20080, AT4G20095, AT4G20160, AT4G20190, AT4G20300, AT4G20320, AT4G20340, AT4G20480, AT4G20700, AT4G20720, AT4G20810, AT4G20835, AT4G20980, AT4G21215, AT4G21240, AT4G21450, AT4G21520, AT4G21720, AT4G21745,
AT4G21770, AT4G21820, AT4G21865, AT4G21895, AT4G21920, AT4G21970, AT4G22060, AT4G22160, AT4G22165, AT4G22170, AT4G22180, AT4G22320, AT4G22360, AT4G22560, AT4G22660, AT4G22755, AT4G22758, AT4G22820, AT4G23040, AT4G23050, AT4G23120, AT4G23330, AT4G23440, AT4G23460, AT4G23493,
AT4G23540, AT4G23730, AT4G23770, AT4G23780, AT4G23860, AT4G23880, AT4G23895, AT4G23970, AT4G24026, AT4G24170, AT4G24204, AT4G24275, AT4G24370, AT4G24480, AT4G24590, AT4G24600, AT4G24610, AT4G24790, AT4G25030, AT4G25160, AT4G25180, AT4G25315, AT4G25330, AT4G25610, AT4G25690,
AT4G25707, AT4G25710, AT4G25845, AT4G25940, AT4G26145, AT4G26190, AT4G26240, AT4G26290, AT4G26340, AT4G26380, AT4G26400, AT4G26410, AT4G26450, AT4G26460, AT4G26485, AT4G26555, AT4G26620, AT4G26650, AT4G26701, AT4G26950, AT4G26960, AT4G26965, AT4G26990, AT4G27100, AT4G27240,
AT4G27250, AT4G27580, AT4G27590, AT4G27595, AT4G27620, AT4G27660, AT4G27740, AT4G27745, AT4G27810, AT4G27845, AT4G27870, AT4G27980, AT4G28150, AT4G28180, AT4G28200, AT4G28230, AT4G28240, AT4G28300, AT4G28310, AT4G28430, AT4G28450, AT4G28690, AT4G28703, AT4G28870, AT4G28890,
AT4G28920, AT4G29310, AT4G29420, AT4G29440, AT4G29530, AT4G29550, AT4G29580, AT4G29600, AT4G29610, AT4G29680, AT4G29790, AT4G29960, AT4G29970, AT4G30100, AT4G30130, AT4G30230, AT4G30260, AT4G30400, AT4G30470, AT4G30680, AT4G30740, AT4G30760, AT4G30780, AT4G30790, AT4G30830,
AT4G30840, AT4G30900, AT4G30990, AT4G31080, AT4G31110, AT4G31115, AT4G31170, AT4G31230, AT4G31240, AT4G31290, AT4G31320, AT4G31360, AT4G31410, AT4G31420, AT4G31430, AT4G31440, AT4G31450, AT4G31520, AT4G31570, AT4G31805, AT4G31860, AT4G32020, AT4G32030, AT4G32330, AT4G32342,
AT4G32350, AT4G32375, AT4G32480, AT4G32560, AT4G32600, AT4G32610, AT4G32630, AT4G32670, AT4G32700, AT4G32760, AT4G32780, AT4G32860, AT4G32870, AT4G32910, AT4G32915, AT4G32990, AT4G33080, AT4G33100, AT4G33130, AT4G33160, AT4G33467, AT4G33565, AT4G33585, AT4G33625, AT4G33740,
AT4G33890, AT4G33930, AT4G33940, AT4G33945, AT4G33970, AT4G33985, AT4G34139, AT4G34215, AT4G34300, AT4G34310, AT4G34380, AT4G34419, AT4G34450, AT4G34500, AT4G34690, AT4G34750, AT4G34910, AT4G34920, AT4G35030, AT4G35110, AT4G35120, AT4G35140, AT4G35160, AT4G35170, AT4G35240,
AT4G35320, AT4G35500, AT4G35510, AT4G35655, AT4G35730, AT4G35733, AT4G35785, AT4G35810, AT4G35910, AT4G35940, AT4G36090, AT4G36100, AT4G36120, AT4G36370, AT4G36470, AT4G36600, AT4G36640, AT4G36660, AT4G36840, AT4G36980, AT4G37020, AT4G37022, AT4G37080, AT4G37090, AT4G37130,
AT4G37440, AT4G37700, AT4G37820, AT4G38050, AT4G38120, AT4G38200, AT4G38280, AT4G38330, AT4G38370, AT4G38550, AT4G38560, AT4G38760, AT4G38890, AT4G38980, AT4G39050, AT4G39140, AT4G39235, AT4G39360, AT4G39470, AT4G39600, AT4G39630, AT4G39720, AT4G39745, AT4G39750, AT4G39790,
AT4G39900, AT4G40050, AT5G01030, AT5G01120, AT5G01130, AT5G01170, AT5G01225, AT5G01290, AT5G01420, AT5G01440, AT5G01480, AT5G01570, AT5G01590, AT5G01660, AT5G01700, AT5G01910, AT5G01970, AT5G01980, AT5G02000, AT5G02180, AT5G02330, AT5G02340, AT5G02350, AT5G02360, AT5G02510,
AT5G02550, AT5G02640, AT5G02660, AT5G02920, AT5G02930, AT5G03020, AT5G03050, AT5G03110, AT5G03230, AT5G03250, AT5G03400, AT5G03435, AT5G03440, AT5G03490, AT5G03660, AT5G03795, AT5G03870, AT5G03890, AT5G03920, AT5G03990, AT5G04000, AT5G04020, AT5G04090, AT5G04170, AT5G04210,
AT5G04380, AT5G04440, AT5G04480, AT5G04520, AT5G04550, AT5G04610, AT5G04690, AT5G04830, AT5G04860, AT5G04910, AT5G04933, AT5G05040, AT5G05050, AT5G05060, AT5G05100, AT5G05190, AT5G05230, AT5G05240, AT5G05350, AT5G05360, AT5G05400, AT5G05430, AT5G05450, AT5G05480, AT5G05510,
AT5G05520, AT5G05530, AT5G05570, AT5G05675, AT5G05710, AT5G05720, AT5G05750, AT5G05830, AT5G05965, AT5G06010, AT5G06043, AT5G06110, AT5G06360, AT5G06380, AT5G06420, AT5G06430, AT5G06440, AT5G06490, AT5G06560, AT5G06610, AT5G06700, AT5G06830, AT5G06930, AT5G06970, AT5G07040,
AT5G07140, AT5G07165, AT5G07260, AT5G07610, AT5G07650, AT5G07730, AT5G07760, AT5G07770, AT5G07790, AT5G07800, AT5G07810, AT5G07970, AT5G08005, AT5G08139, AT5G08180, AT5G08200, AT5G08360, AT5G08390, AT5G08420, AT5G08430, AT5G08535, AT5G08600, AT5G08695, AT5G08750, AT5G09270,
AT5G09310, AT5G09315, AT5G09620, AT5G09800, AT5G09890, AT5G09910, AT5G09960, AT5G09976, AT5G10110, AT5G10150, AT5G10210, AT5G10320, AT5G10340, AT5G10370, AT5G10590, AT5G10625, AT5G10660, AT5G10750, AT5G10780, AT5G10890, AT5G11080, AT5G11090, AT5G11130, AT5G11250, AT5G11290,
AT5G11470, AT5G11480, AT5G11620, AT5G11710, AT5G11760, AT5G11850, AT5G11990, AT5G12000, AT5G12050, AT5G12090, AT5G12120, AT5G12240, AT5G12280, AT5G12310, AT5G12320, AT5G12420, AT5G12440, AT5G12850, AT5G12900, AT5G12920, AT5G12930, AT5G13090, AT5G13310, AT5G13340, AT5G13350,
AT5G13360, AT5G13370, AT5G13380, AT5G13410, AT5G13470, AT5G13810, AT5G13880, AT5G14050, AT5G14140, AT5G14275, AT5G14390, AT5G14440, AT5G14460, AT5G14500, AT5G14540, AT5G14690, AT5G14710, AT5G14850, AT5G14895, AT5G14900, AT5G14990, AT5G15080, AT5G15300, AT5G15430, AT5G15510,
AT5G15520, AT5G15560, AT5G15620, AT5G15660, AT5G15670, AT5G15685, AT5G15710, AT5G15750, AT5G15790, AT5G15820, AT5G15880, AT5G15950, AT5G16030, AT5G16160, AT5G16220, AT5G16350, AT5G16430, AT5G16500, AT5G16550, AT5G16610, AT5G16680, AT5G16730, AT5G16800, AT5G16880, AT5G16900,
AT5G16940, AT5G17090, AT5G17100, AT5G17120, AT5G17130, AT5G17150, AT5G17160, AT5G17165, AT5G17180, AT5G17270, AT5G17305, AT5G17360, AT5G17370, AT5G17410, AT5G17440, AT5G17460, AT5G17470, AT5G17570, AT5G17580, AT5G17910, AT5G17930, AT5G17960, AT5G17980, AT5G18160, AT5G18180,
AT5G18200, AT5G18260, AT5G18310, AT5G18510, AT5G18540, AT5G18590, AT5G18636, AT5G18710, AT5G18730, AT5G18740, AT5G18770, AT5G18910, AT5G18920, AT5G19090, AT5G19130, AT5G19151, AT5G19190, AT5G19300, AT5G19340, AT5G19430, AT5G19473, AT5G19670, AT5G19900, AT5G19920, AT5G19960,
AT5G19970, AT5G20200, AT5G20220, AT5G20260, AT5G20310, AT5G20447, AT5G20450, AT5G20580, AT5G20610, AT5G20670, AT5G20810, AT5G20840, AT5G21050, AT5G21130, AT5G22040, AT5G22120, AT5G22145, AT5G22160, AT5G22280, AT5G22320, AT5G22355, AT5G22390, AT5G22490, AT5G22550, AT5G22660,
AT5G22670, AT5G22700, AT5G22720, AT5G22791, AT5G22820, AT5G22840, AT5G22930, AT5G22990, AT5G23100, AT5G23130, AT5G23180, AT5G23330, AT5G23380, AT5G23390, AT5G23411, AT5G23480, AT5G23490, AT5G23510, AT5G23750, AT5G23910, AT5G24060, AT5G24080, AT5G24180, AT5G24200, AT5G24210,
AT5G24220, AT5G24230, AT5G24260, AT5G24320, AT5G24355, AT5G24460, AT5G24500, AT5G24580, AT5G24640, AT5G24870, AT5G24880, AT5G24940, AT5G24990, AT5G25000, AT5G25010, AT5G25020, AT5G25030, AT5G25200, AT5G25210, AT5G25270, AT5G25280, AT5G25320, AT5G25340, AT5G25490, AT5G25570,
AT5G25580, AT5G25590, AT5G25600, AT5G25754, AT5G25757, AT5G25840, AT5G25870, AT5G26090, AT5G26150, AT5G26160, AT5G26180, AT5G26190, AT5G26270, AT5G26610, AT5G26620, AT5G26690, AT5G26720, AT5G26749, AT5G26890, AT5G27120, AT5G27140, AT5G27230, AT5G27260, AT5G27690, AT5G27800,
AT5G27830, AT5G27870, AT5G27890, AT5G27950, AT5G28000, AT5G28150, AT5G28190, AT5G28210, AT5G28220, AT5G28320, AT5G28390, AT5G28400, AT5G28620, AT5G28660, AT5G28690, AT5G28850, AT5G28885, AT5G29210, AT5G29624, AT5G30495, AT5G31412, AT5G32440, AT5G32590, AT5G32613, AT5G32670,
AT5G33330, AT5G33393, AT5G33806, AT5G33898, AT5G34830, AT5G34870, AT5G35180, AT5G35320, AT5G35400, AT5G35460, AT5G35560, AT5G35570, AT5G35580, AT5G35604, AT5G35640, AT5G35680, AT5G35688, AT5G35690, AT5G35732, AT5G35753, AT5G35830, AT5G35926, AT5G35995, AT5G36100, AT5G36228,
AT5G36230, AT5G36240, AT5G36690, AT5G36730, AT5G36780, AT5G36820, AT5G36980, AT5G37010, AT5G37130, AT5G37140, AT5G37150, AT5G37160, AT5G37170, AT5G37200, AT5G37220, AT5G37230, AT5G37247, AT5G37250, AT5G37270, AT5G37280, AT5G37290, AT5G37410, AT5G37475, AT5G37478, AT5G37530,
AT5G37560, AT5G37590, AT5G37730, AT5G37790, AT5G37840, AT5G37860, AT5G37870, AT5G37890, AT5G37900, AT5G37910, AT5G37930, AT5G38020, AT5G38190, AT5G38200, AT5G38270, AT5G38320, AT5G38400, AT5G38565, AT5G38570, AT5G38590, AT5G38600, AT5G38640, AT5G38670, AT5G38810, AT5G38840,
AT5G38895, AT5G39030, AT5G39200, AT5G39230, AT5G39250, AT5G39380, AT5G39410, AT5G39471, AT5G39520, AT5G39530, AT5G39540, AT5G39590, AT5G39640, AT5G39730, AT5G39785, AT5G39865, AT5G40250, AT5G40300, AT5G40320, AT5G40450, AT5G40510, AT5G40520, AT5G40530, AT5G40540, AT5G40570,
AT5G40590, AT5G40645, AT5G40700, AT5G40860, AT5G41020, AT5G41060, AT5G41180, AT5G41270, AT5G41310, AT5G41320, AT5G41330, AT5G41350, AT5G41430, AT5G41630, AT5G41740, AT5G41761, AT5G41763, AT5G41810, AT5G41830, AT5G41840, AT5G41850, AT5G41950, AT5G42010, AT5G42050, AT5G42070,
AT5G42220, AT5G42280, AT5G42290, AT5G42360, AT5G42490, AT5G42560, AT5G42640, AT5G42660, AT5G42690, AT5G42760, AT5G42840, AT5G42860, AT5G42940, AT5G43030, AT5G43040, AT5G43120, AT5G43155, AT5G43200, AT5G43210, AT5G43240, AT5G43310, AT5G43420, AT5G43520, AT5G43560, AT5G43590,
AT5G43660, AT5G43720, AT5G43755, AT5G43870, AT5G44010, AT5G44040, AT5G44090, AT5G44170, AT5G44220, AT5G44250, AT5G44260, AT5G44300, AT5G44320, AT5G44490, AT5G44660, AT5G44680, AT5G44690, AT5G44760, AT5G44850, AT5G44990, AT5G45020, AT5G45290, AT5G45360, AT5G45430, AT5G45440,
AT5G45490, AT5G45500, AT5G45510, AT5G45520, AT5G45690, AT5G45720, AT5G45730, AT5G45760, AT5G45780, AT5G45850, AT5G46040, AT5G46170, AT5G46230, AT5G46297, AT5G46300, AT5G46310, AT5G46380, AT5G46560, AT5G46600, AT5G46650, AT5G46660, AT5G46770, AT5G46780, AT5G46850, AT5G46870,
AT5G47070, AT5G47170, AT5G47290, AT5G47380, AT5G47440, AT5G47480, AT5G47490, AT5G47610, AT5G47730, AT5G47740, AT5G47800, AT5G47830, AT5G47900, AT5G47940, AT5G48060, AT5G48190, AT5G48200, AT5G48205, AT5G48240, AT5G48290, AT5G48320, AT5G48335, AT5G48340, AT5G48385, AT5G48510,
AT5G48590, AT5G48610, AT5G48655, AT5G48657, AT5G48980, AT5G48990, AT5G49050, AT5G49060, AT5G49100, AT5G49110, AT5G49120, AT5G49200, AT5G49220, AT5G49260, AT5G49400, AT5G49440, AT5G49470, AT5G49610, AT5G49710, AT5G49850, AT5G49870, AT5G49920, AT5G50020, AT5G50090, AT5G50115,
AT5G50120, AT5G50130, AT5G50230, AT5G50270, AT5G50335, AT5G50350, AT5G50410, AT5G50420, AT5G50450, AT5G50510, AT5G50620, AT5G50830, AT5G50890, AT5G50970, AT5G51140, AT5G51270, AT5G51400, AT5G51410, AT5G51470, AT5G51530, AT5G51585, AT5G51620, AT5G51680, AT5G51730, AT5G51800,
AT5G52070, AT5G52090, AT5G52130, AT5G52150, AT5G52155, AT5G52220, AT5G52270, AT5G52330, AT5G52380, AT5G52430, AT5G52480, AT5G52490, AT5G52530, AT5G52545, AT5G52547, AT5G52550, AT5G52680, AT5G52710, AT5G52750, AT5G52760, AT5G52770, AT5G52800, AT5G52880, AT5G52890, AT5G53030,
AT5G53220, AT5G53330, AT5G53380, AT5G53440, AT5G53620, AT5G53770, AT5G53780, AT5G53810, AT5G53840, AT5G53900, AT5G53905, AT5G53930, AT5G53940, AT5G54020, AT5G54030, AT5G54040, AT5G54050, AT5G54090, AT5G54095, AT5G54148, AT5G54150, AT5G54410, AT5G54480, AT5G54630, AT5G54700,
AT5G54790, AT5G54920, AT5G54930, AT5G54970, AT5G54980, AT5G55100, AT5G55150, AT5G55430, AT5G55530, AT5G55550, AT5G55600, AT5G55640, AT5G55770, AT5G55780, AT5G55800, AT5G55900, AT5G55980, AT5G56060, AT5G56075, AT5G56100, AT5G56190, AT5G56240, AT5G56325, AT5G56400, AT5G56440,
AT5G56520, AT5G56690, AT5G56700, AT5G56790, AT5G56810, AT5G56820, AT5G56850, AT5G56880, AT5G56910, AT5G56920, AT5G57000, AT5G57035, AT5G57070, AT5G57120, AT5G57200, AT5G57340, AT5G57410, AT5G57510, AT5G57570, AT5G57610, AT5G57640, AT5G57670, AT5G57770, AT5G57820, AT5G57830,
AT5G57910, AT5G57970, AT5G58000, AT5G58005, AT5G58210, AT5G58450, AT5G58520, AT5G58530, AT5G58575, AT5G58680, AT5G58720, AT5G58787, AT5G58880, AT5G59050, AT5G59060, AT5G59080, AT5G59350, AT5G59490, AT5G59790, AT5G59930, AT5G60010, AT5G60030, AT5G60090, AT5G60150, AT5G60170,
AT5G60190, AT5G60240, AT5G60250, AT5G60560, AT5G60610, AT5G60680, AT5G60760, AT5G60820, AT5G60840, AT5G60930, AT5G61040, AT5G61090, AT5G61100, AT5G61110, AT5G61120, AT5G61170, AT5G61180, AT5G61190, AT5G61260, AT5G61280, AT5G61300, AT5G61360, AT5G61450, AT5G61490, AT5G61560,
AT5G61910, AT5G61940, AT5G61950, AT5G61970, AT5G62460, AT5G62580, AT5G62710, AT5G62770, AT5G62800, AT5G62820, AT5G62830, AT5G62860, AT5G62865, AT5G62900, AT5G62910, AT5G63010, AT5G63020, AT5G63130, AT5G63200, AT5G63270, AT5G63520, AT5G63625, AT5G63630, AT5G63640, AT5G63690,
AT5G63700, AT5G63740, AT5G63820, AT5G64010, AT5G64130, AT5G64160, AT5G64180, AT5G64450, AT5G64540, AT5G64590, AT5G64780, AT5G64830, AT5G64850, AT5G64910, AT5G65005, AT5G65030, AT5G65120, AT5G65170, AT5G65260, AT5G65340, AT5G65440, AT5G65470, AT5G65480, AT5G65500, AT5G65530,
AT5G65540, AT5G65660, AT5G65740, AT5G65910, AT5G65920, AT5G65950, AT5G65960, AT5G66000, AT5G66005, AT5G66010, AT5G66050, AT5G66180, AT5G66250, AT5G66290, AT5G66310, AT5G66335, AT5G66370, AT5G66430, AT5G66440, AT5G66560, AT5G66600, AT5G66607, AT5G66660, AT5G66675, AT5G66740,
AT5G66800, AT5G66830, AT5G66900, AT5G66910, AT5G66930, AT5G67020, AT5G67120, AT5G67140, AT5G67265, AT5G67350, AT5G67410, AT5G67430, AT5G67540, AT5G67640, ATB' DELTA, ATCRT1, ATCTH, ATE1, ATE2, ATG13, ATG18D, ATG18H, ATG6, ATG8D, ATG8E,
ATG8G, ATG8H, ATI1, ATI2, ATK2, ATK3, ATL2, ATL3, ATL4, ATL43, ATL4H, ATL63, ATMAP4K ALPHA1, AtMg00880, ATMIN7, ATMRK1, ATN1, ATOBGM, ATPMEPCRC, ATRPAC42, ATS3, ATSAC1, ATSIK, ATSPS4F, ATSYP24,
ATTPPA, ATUBC2-1, AUG2, AUG4, AUG6, B73, BAG2, BAG3, BAG4, BAG5, BAG6, BAS, BB, BDG1, BEN1, BGLU17, BGLU27, BGLU41, BGLU6, BKI1, BLOS1, BLOS2, BON1, BPA1, BPG2,
BPM4, BPS1, BPS2, BRD4, BRG1, BRH1, BRU6, BSK10, BSK2, BSK3, BSK4, BSK8, BSK9, BSMT1, BT5, BTI2, BTR1L, BUD2, CAM2, CAM4, CAM5, CAM6, CAM8, CAMS1, CAND1,
CAT2, CBL10, CCoAOMT1, CCT1, CCT2, CDA1, CDC20.3, CDC20.4, CDI, CES101, CGR3, CHR18, CHUP1, CHX17, CHX23, CHX6A, CHX6B, CID3, CID4, CID5, CID6, CID7, CINV2, CIP111, CIP8,
CIPK13, CIPK15, CIPK17, CIPK18, CIPK19, CIPK20, CIPK21, CIPK5, CIPK7, CIPK8, CLC-A, CLC-B, CML23, CMPG2, CNBT1, CNGC1, CNGC12, CNGC14, CNGC19, CNGC3, CNGC6, CNGC9, CNX7, COV1, COX19-1,
COX19-2, CPZ, CRA1, CRCK1, CRK11, CRL, CRR6, CRR7, CSI1, CTR1, CW14, CW7, CXE12, CXE18, CXE20, CXE5, CYCP1;1, CYCP2;1, CYCP4;3, D27, DABB1, DAR3, DAR6, DAU1, DAW1,
DAZ3, DCP1, DCP2, DCP5-L, DEG10, DEG11, DEG12, DEG13, DEG14, DEG15, DEG2, DEG3, DEG4, DEG8, DEP, DFL1, DFL2, DGK3, DGK6, DGK7, DHS, DIM1B, DND1, DOR, DRB3,
DSEL, DSS1(I), DSS1(V), DTA2, DWF1, DYL1, ECA1, ECA3, ECA4, ECT10, ECT11, ECT3, ECT4, ECT5, ECT6, ECT8, ECT9, EDA10, EDA12, EDA14, EDA32, EDA34, EDA40, EDA41, EDA8,
EIF2 BETA, EIF3A, EIF3G2, ELC, ELC-Like, ELM1, emb1138, emb1211, emb1441, EMB1687, EMB1691, emb1703, EMB1789, EMB1873, emb1967, emb1997, EMB2016, emb2170, emb2204, EMB2271, EMB2423, EMB269, emb2739, emb2746, EMB2753,
EMB2756, EMB2762, EMB2788, EMB2795, EMB2813, EMB3010, EMB3012, EMB3135, EMB3142, ENA, ENP, EOL1, ERD14, ERD3, ERD7, ERO1, ERO2, ERS1, ESB1, ESK1, ETP1, EXO70D1, EXO70D3, EXO70E2, EXO70H2,
EXO70H4, F2KP, F8H, FAB1A, FAB1C, FAB1D, FAD2, FAF1, FAF2, FAF3, FAF4, FAR7, FAS4, FBD1, FDM3, FDM5, Fes1B, FEY, FH19, FIB1, FIB2, FIP2, FK, FKD1, FLA20,
FLDH, FMO, FMO GS-OX1, FMO GS-OX2, FMO GS-OX4, FMO GS-OX5, FOA1, FOP1, FP3, FP6, FPF1, FRA1, FRA3, FRB1, FRL1, FRO2, FRUCT5, FTA, FTIP1, FU, FZR3, G18F, GAUT1, GAUT10, GAUT2,
GAUT7, GC1, GC2, GC6, GDU2, GDU3, GEM, GEX2, GH3.1, GH3.3, GH3.4, GH9A3, GK-1, GLE1, GLYR1, GNL2, GolS10, GolS2, GolS4, GolS6, GolS7, GPAT9, GPCR, GR-RBP5, GRIK2,
GRV2, GSTU14, GSTU9, GTR1, HAK5, HAP8, HCF107, HCF243, HD2C, HDA3, HDK, HDS, HDT4, HGL1, HHP1, HIK, HINT3, HINT4, HIPP21, HIPP25, HK1, HK5, HMG2, HSA32, HSP1,
HVA22A, HVA22C, HYP1, IAGLU, IGMT1, IGMT2, IGMT3, IGMT4, IMP4, INP1, IPT2, IPT4, IPT5, IPT9, IQD13, IQD14, iqd15, IQD16, iqd17, IQD19, IQD24, IQD26, ISI1, ITPK4, JAR1,
JASON, JOSL, KAC2, KAK, KAT1, KAT2, KCO2, KICP-02, KINESIN-13A, KLCR1, KLCR2, KLCR3, KOR2, KP1, KUP5, KUP7, LACS1, LACS4, LACS7, LAF3, LBD41, LCAT3, LCV1, LEA, LIS,
LNG2, LNO1, LOH2, LPAT5, LRS1, LSM1A, LSM1B, LST8-1, LTI78, LUL1, LUL2, LUL3, LUL4, LUP1, LUP2, LUP5, MAC5B, MAC5C, MAD1, MAKR1, MAKR2, MAKR3, MAKR4, MAKR5, MAKR6,
MAP3KA, MAP70-2, MAPKKK14, MAPKKK15, MAPKKK9, MBR1, MBR2, MC3, MC4, MC7, MC9, MCA1, MCA2, MCT2, MDP40, MEB1, MEE11, MEE13, MEE16, MEE21, MEE29, MEE44, MEE47, MEE49, MEE56,
MEE59, MEE9, MEF14, MEK1, MEKK3, MES11, MES14, MES16, MES19, MES3, MES4, MES6, MKK8, MKP1, ML1, ML2, MLO11, MLO3, MLO9, MLP165, MLP168, MLP28, MLP328, MLP329, MLS,
MOR1, MOS7, MPB2C, MSL10, MSL4, MSL5, MSL6, MSL9, MTHFR2, MTM1, MTM2, MTP11, MUG7, MUR1, MYA2, NAC077, NACA2, NACA3, NAD9, NAI2, NAKR3, NAMT1, NANA, NAP5, NAP57,
NAS4, NAT12, NAT8, NAXT1, NBP35, NCBP, NEK3, NEK5, Nek7, NET3A, NET3B, NFD4, NHL25, NHL8, NIC1, NOF1, NOGC1, NOI, NOP10, NOP56, NOXY38, NP1, NPG1, NPGR1, NPH3,
NPSN12, NPY2, NPY3, NPY4, NPY5, NRAMP2, NRAMP5, NRPB9A, NRPB9B, NRT1.5, NRT1.8, NRT1:2, NRT2.7, NSH4, NUA, NUB1, NUDT10, NUDT11, NUDT6, NUDT9, NUDX25, NUP1, NUP155, NVL, OEP37,
OLEO4, OPS, ORP1A, ORP1C, ORP1D, ORP2A, ORP2B, ORP3B, ORP3C, ORP4B, ORP4C, OTP51, OZF1, OZF2, OZS1, PAH1, PAH2, PAI1, PAM68, PAP3, PAP8, PAT2, PATL1, PBS1, PBS3,
PCC1, PCR11, PCS2, PDAT, PDCB1, PDE312, PDE318, PDE320, PDE331, PDF1, PDIL5-4, PDK1, pEARLI4, PECT1, PEN1, PEPC1, PERK1, PERK10, PERK11, PERK13, PERK14, PERK4, PERK5, PERK6, PERK7,
PERK8, PERK9, PEX10, PEX11A, PEX14, PEX19-1, PEX19-2, PEX5, PEX7, PGGT-I, PGP10, PGSIP1, PHO2, PHOS32, PHOS34, PHR2, PHS1, PI-4KBETA2, PIP5K6, PIPK11, PIRL4, PK3, PKS1, PKS2, PKS4,
PLAT3, PLC1, PLC9, PLDBETA1, PLDBETA2, PLDP2, PLIM2a, PME31, PME7, PMEPCRF, PMH1, PMH2, PMZ, POD1, POLA3, POLD4, POLGAMMA1, POLGAMMA2, PP2-A15, PP2-A2, PP2-B10, PP2-B12, PP2-B2, PP2-B5, PP2C52,
PPAN, PPH, PPI1, PRA1.A1, PRK5, PROPEP3, PROPEP6, PRT6, PS1, PS2, psaC, PTI1-4, PTR1, PTR3, PTR5, PUB22, PUM23, PUM24, PUP19, PUP5, PUX1, PUX2, PXMT1, PYM, QKY,
QUA3, QUL1, QWRF2, QWRF3, QWRF4, QWRF6, QWRF7, RAB11c, RAB7A, RABA5d, RABA5E, RABA6b, RAE1, RANBP1, RANGAP1, RAP, RAS1, RBL3, RBL4, RBL7, RBOHA, RBOHD, RDM4, RDR1, RDUF2,
REN1, RFL1, RGF3, RGP1, RGP2, RGTA1, RHA3A, RHA3B, RHB1A, RHC2A, RHD2, RHD3, RHF1A, RHF2A, RHON1, RHS17, RIC10, RIC3, RIC5, RIN4, RL2, RLF, RLM3, RMA1, RMA3,
RMI1, ROH1, ROPGEF1, ROPGEF10, ROPGEF12, ROPGEF13, ROPGEF2, ROPGEF3, ROPGEF4, ROPGEF5, ROPGEF6, ROPGEF7, RPA, RPC14, RPP4, RPS6, RS2Z33, RS31, RS31a, RSH4, RSZ21, RSZ22, RTFL2, RTFL3, RTFL4,
RTFL5, RTFL8, RTNLB13, SAP7, SAR1, SBI1, SBP1, SBP3, SCAB1, SCD1, SCL28, SCL30, SCL30A, SCL33, SCO3, SDE5, SDIR1, SDP1, SDP1-LIKE, SEC, SEC15A, SEC1A, SEC1B, SEC5A, SEC5B,
SEC8, SECA2, SEH, SEOa, SEOR1, SETH2, SETH6, SFC, SGT, SHA1, SINAT2, SIP1, SIP3, SIRANBP, SIS, SKIP16, SKOR, SKP2B, SMAP2, SNAP29, SNAP30, SNAP33, SnRK1.3, SNRK2.5, SNRK2.9,
SNX2a, SNX2b, SOT7, SPDS2, SPDS3, SPHK1, SPI, SPS1F, SPS2F, SR34a, SR34b, SR45, SR45a, SRF8, SRO5, SRPK4, SSP, ST4B, STN8, STR18, STRS1, STRS2, STY46, STY8, SUC7,
SUMM2, SUN1, SUN2, SWA1, SWC2, SWEETIE, SWI2, SYP125, SYP23, SYP71, SYP73, SYP81, TAA1, TADA, TAG1, TAR1, TBL10, TBL11, TBL16, TBL27, TBL28, TBL3, TBL34, TED6, TED7,
TEL2, TES, TET13, THA2, TIF3H1, TLP4, TLP5, TOC159, TON1A, TON1B, TPPB, TPR13, TPR15, TPR16, TPR4, TPR9, TRIP-1, TRM11, TRM12, TRM13, TRM14, TRM15, TRM17, TRM18, TRM19,
TRM20, TRM21, TRM22, TRM23, TRM24, TRM25, TRM26, TRM28, TRM3, TRM30, TRM33, TRM34, TRM4, TRM5, TRM6, TRM7, TRM8, TRM9, TRZ4, TSA1, TSD2, TTL1, TTL2, TTL4, TUA3,
TUA4, TUA5, TUA6, TYRDC, U2B'', UBC1, UBC10, UBC11, UBC12, UBC13, UBC14, UBC16, UBC17, UBC18, UBC2, UBC23, UBC25, UBC27, UBC28, UBC29, UBC3, UBC30, UBC32, UBC37, UBC4,
UBC5, UBC6, UBC9, UBP22, UBP7, UBP8, UGT76E11, UGT76E2, UGT80B1, UGT85A2, UGT85A5, UGT88A1, UGT89B1, UKL5, ULI3, UNE14, UNE18, UNE6, UP6, UPL2, UPL4, UPL5, UPL6, UPL7, VAD1,
VAR3, VCR, VCS, VHA-E2, VHA-E3, VIK, VLN4, VPS11, VPS2.2, VPS24.2, VPS28-1, VPS28-2, VPS37-1, VPS41, VSR2, VTI1B, WAVE5, WAVH2, WDL1, WDR5b, WES1, WIP2, WNK1, WNK10, WNK2,
WNK3, WNK6, WNK7, WNK9, WOL, WSD1, WVD2, XBAT34, XEG113, XI-I, XIB, XIC, XIE, XIG, YAK1, YAO, YSL7, YUC2, YUC3, YUC7, YUC8, ZCF125, ZCW7, ZFWD1, ZIGA4,
ZW2

Genes annotated directly: located in, IEA (236):
AT5G25230, AT2G13985, AT1G43600, CBL8, AT4G33370, AT3G48390, PLL1, AT4G12617, AT3G57250, AT1G26170, AT5G05210, AT2G39320, AT3G25430, AT1G06450, AT5G63480, RAD51D, AT3G59000, AT5G08780, IQD31, MKK9, FRS9, AT3G46070, AT3G58560, TSO2, PLE,
ECIP1, AT1G20320, GEK1, AT3G10470, AT3G47610, AT5G26805, AT5G01230, AT4G36140, NRPB12, AT1G78915, AT3G25182, AT5G42470, APRR6, AT1G51970, AT3G28853, TRM82, AT3G19120, SOS3, AT4G33280, COP8, RFR1, SMC2, LOL1, AT2G41225, AT2G36130,
GRXS13, AT1G52191, AT1G34570, CDC48B, AT5G28730, SOS2, AT4G39925, AT3G16740, SDE3, AT4G15700, KAI2, AT5G28550, CDC45, AT1G06923, AT2G31460, Hop1, AT1G52325, AT3G17250, CSN6B, AT5G41580, MAP65-8, AT5G57370, CID9, PP2-A11, AT1G27890,
AT3G24093, AT2G27780, AT5G06120, AT4G15670, UFO, AT1G60380, COP13, CBL7, ELP6, AT5G27310, iqd9, At1g21570, AT4G32970, AT3G58580, AT4G04555, MAP65-5, AT1G43860, AT1G17160, CIPK9, AT1G60240, GRX480, PLL3, AT1G48180, AT5G38490, PLL5,
AT5G64730, AT2G46520, IQD25, AT4G22720, PP2-A14, MEE5, AT1G43171, AT1G18490, AT3G15080, At3g63550, AT1G02080, AT1G51350, AT4G38092, AT5G40490, UBP1A, PSD, VEL2, GSTT1, AT1G19490, AT1G05860, PDIL1-4, AT5G28590, MPS1, AT4G10130, AT2G28020,
AT1G79210, TIR1, AT4G15680, KUOX1, AT4G38710, ATN, AT1G15770, AT3G48835, AT5G11350, NF-YB11, AT2G30020, AT2G44800, ATSMC2, AT2G05830, HSP101, AtPOT1a, REF4, AT1G50220, AT5G35780, AT3G46565, CIPK22, AT1G43610, AT4G18590, TEX1, AT2G29590
